# lim domain binding

Organism: Homo sapiens
Source: Harmonizome dataset GO Molecular Function Annotations 2015
Set type: molecular function

Interacting selectively and non-covalently with a LIM domain (for Lin-11 Isl-1 Mec-3) of a protein, a domain with seven conserved cysteine residues and a histidine, that binds two zinc ions and acts as an interface for protein-protein interactions. (Gene Ontology, GO_0030274)

Genes (7):
ACTN2, KAT14, LDB1, LDB2, RIPK2, RPH3AL, TLN1

Link: http://amigo.geneontology.org/amigo/term/GO:0030274
